Organism: Homo sapiens
Source: Enrichr library Rare Diseases AutoRIF ARCHS4 Predictions
Set type: genes associated with a disease
Resource: https://amp.pharm.mssm.edu/geneshot/

Genes (200):
CFHR2 AADAC SERPINC1 ARG1 SLC38A3 GLYCTK ANGPTL3 CREB3L3 F2 ASS1 CYP2J2 CFB AGXT2 GBP7 UGT2B7 LRP5 APOC2 REEP6 HGFAC MBL2 HPD DIO1 ASGR2 INHBC CYP4A22
SLC10A1 ACSM2B ORM1 NAT2 GJB1 GYS2 UGT2B4 SERPINA1 UROC1 TM4SF5 HSD17B6 BHMT2 NR1H4 CFHR5 P4HB HPX BHMT C6 CYP3A4 APOC1 VTN PCK1 C8A KNG1 C4BPA
SLC39A14 ASL SLC4A2 HPR GLYAT AMBP CLUH CYP2C9 ADH4 UGT1A9 HNF4A UGT2B15 MTND4P20 ITIH3 SMG5 RP5-966M1.6 SLC2A2 HGD FETUB TST PROC HAO2 AFM NUCB1 APOC4-APOC2
ADH1C PCYT2 PRODH2 ITIH4 ACSM5 FGG SERPINA4 C8B ACOX2 ABCG8 ADH1A SLC22A1 FGA CERS2 LDHD APOH POR FMO3 SERPINF2 SLC25A10 ANG SHMT1 TF CFHR1 AGXT
GNMT APOC4 SLC25A47 CYP2C18 UGT2B10 ABCB4 CYP2C8 ALDH4A1 MGAT4B ENTPD5 CYP4F2 KHK PLGLB2 F9 SERPIND1 C3P1 ALB TFR2 GPT CMBL A1CF HP SELENOP PLG EHHADH
APOC3 SLC27A2 SLC27A4 SLCO1B1 PLA2G12B BAAT CYP4A11 SAA4 CES1 SEPHS2 SLC26A1 TMPRSS6 PGLYRP2 CYP2E1 C3 APOA5 C2 AKR1C4 ESRRA PAH ACSM2A F7 EPHX1 CYP8B1 G6PC1
DPYS OAF ACY1 RBP4 DCXR RBP5 UGT1A4 ORM2 RP4-608O15.3 F12 ISOC2 ITIH1 F13B CYP2D6 TMEM82 RUSF1 ACOT12 MOGS PC MAT1A SEC16B CPB2 AHCY HRG PON1
SLC22A7 MTARC2 PCK2 FGL1 MST1 AGT FGB CES2 TDO2 CYP2A6 KIAA2013 NR1I2 F11 SLC28A1 HABP2 AKR7A3 ACADVL HAO1 C4A SERPINA11 HPN ADH6 FTCD MAOB APCS

Gene set: AGAT deficiency
